GO term: phosphatidylglycerol metabolic process
Species: Mus musculus
Database: Gene Ontology annotations
Description: The chemical reactions and pathways involving phosphatidylglycerols, any of a class of phospholipids in which the phosphatidyl group is esterified to the hydroxyl group of glycerol. They are important constituents of cell membranes.
Identifier: GO:0046471
Synonyms: phosphatidylglycerol metabolism
Parent terms: is a glycerophospholipid metabolic process
Child terms with annotated genes: phosphatidylglycerol biosynthetic process (6); cardiolipin metabolic process (11); phosphatidylglycerol catabolic process (2); phosphatidylglycerol acyl-chain remodeling (2)
Aspect: biological process
Evidence codes: IBA biological aspect of ancestor; IDA direct assay; IEA electronic annotation; IMP mutant phenotype; ISO sequence orthology; ISS sequence or structural similarity

Genes annotated directly (8):
- Abca3 (ATP-binding cassette, sub-family A member 3): involved in, IMP PMID:17142808; IMP PMID:17267394
- Pla2g10 (phospholipase A2, group X): involved in, IDA PMID:12359733; IBA; IEA; ISO
- Pla2g15 (phospholipase A2, group XV): involved in, ISS; IEA; ISO
- Pla2g1b (phospholipase A2, group IB, pancreas): involved in, ISS; IBA; IEA; ISO
- Pla2g2d (phospholipase A2, group IID): involved in, IDA PMID:10531313; IBA
- Pla2g2e (phospholipase A2, group IIE): involved in, IDA PMID:10531313; IBA
- Pla2g3 (phospholipase A2, group III): involved in, ISS; IEA; ISO
- Tafazzin (tafazzin, phospholipid-lysophospholipid transacylase): acts upstream of or within, ISO

Genes annotated directly: involved in, IBA (4):
Pla2g5, Pla2g2f, Pla2g2c, Oc90

Further genes annotated to more specific terms (14):
Mecp2, Lclat1, Gpam, Pla2g4a, Hadha, Tamm41, Plb1, Pgs1, Pla2g6, Spata18, Crls1, Ptpmt1, Pnpla8, Serac1
